Organism: Homo sapiens
Source: MSigDB 2026.2.Hs, GO cellular component

Members (9):
ACTN1, CDH2, CTNNA3, CTNNB1, DES, DSP, GJA1, NRAP, SPTAN1

Gene list: GOCC_FASCIA_ADHERENS
fascia adherens
Exact source: GO:0005916
